Phenotype: Long neck
Species: Homo sapiens
Database: Human Phenotype Ontology gene annotations
Description: Increased inferior-superior length of the neck.
Identifier: HP:0000472
Synonyms: Cervical elongation; Elongated neck; Increased cervical length; Increased length of neck
Parent terms: is a Abnormal neck morphology

Genes with this phenotype in their diseases (10):
- FLNA (filamin A): Melnick-Needles syndrome (OMIM:309350)
- POLR3A (RNA polymerase III subunit A): Wiedemann-Rautenstrauch syndrome (OMIM:264090, 1/3)
- DONSON (DNA replication fork stabilization factor DONSON): Meier-Gorlin syndrome 10 (OMIM:621528, 1/1)
- RNU2-2 (RNA, U2 small nuclear 2): developmental and epileptic encephalopathy 119 (OMIM:621304, 2/2)
- GABRA3 (gamma-aminobutyric acid type A receptor subunit alpha3): epilepsy, X-linked 2, with or without impaired intellectual development and dysmorphic features (OMIM:301091, 1/15)
- RNU4-2 (RNA, U4 small nuclear 2): neurodevelopmental disorder with hypotonia, brain anomalies, distinctive facies, and absent language (OMIM:620851, 1/49)
- EBP (EBP cholestenol delta-isomerase): MEND syndrome (ORPHA:401973, frequent); MEND syndrome (OMIM:300960, 1/1)
- EYA1 (EYA transcriptional coactivator and phosphatase 1): Otofaciocervical Syndrome 1 (OMIM:166780)
- HERC1 (HECT and RLD domain containing E3 ubiquitin protein ligase family member 1): Megalencephaly-severe kyphoscoliosis-overgrowth syndrome (ORPHA:457359, occasional); macrocephaly, dysmorphic facies, and psychomotor retardation (OMIM:617011, 2/2)
- ATP7A (ATPase copper transporting alpha): occipital horn syndrome (OMIM:304150)
